autosomal dominant striatal neurodegeneration type 1
Homo sapiens, GenCC gene-disease validity submissions

Identifier: MONDO:0012205

Genes (1):
- PDE8B (phosphodiesterase 8B): strong (autosomal dominant, Ambry Genetics); strong (autosomal dominant, Labcorp Genetics (formerly Invitae)) PMID:20085714 PMID:26475694; strong (autosomal dominant, PanelApp Australia) PMID:20085714 PMID:26475694
